# Congenital dyserythropoietic anemia type II

Organism: Homo sapiens
Source: Orphanet rare diseases and associated genes

A form of congenital dyserythropoietic anemia characterized by anemia, jaundice, splenomegaly, gallstones, and often iron overload.

Associated genes (1):
- SEC23B (SEC23 homolog B, COPII component): disease-causing germline mutation(s) (loss of function)

Identifier: ORPHA:98873
Parent terms: is a Disorder of multiple glycosylation; is a Congenital dyserythropoietic anemia
